Organism: Homo sapiens
Source: GTRD 20.06
Method: at least one ChIP-seq meta-cluster of the factor in the promoter, -1000 to +100 bp from the transcription start site

Bound genes (2298):
CHEK2, ACOXL, RPL21P40, CSNK1D, GPR183, ENSG00000274396, TMEM260, C10orf88, ENSG00000261487, RNU6-945P, ALKBH3, KDM5C, HFE, OGDH, ZNF331, AC093388.1, SULT6B1, H2BC20P, LINC01635, ENSG00000268784, ALDH7A1, LINC00472, CEP15, CYP1B1-AS1, LOC124900561,
SRC, KRT36, RNU7-46P, ENSG00000254557, MARK3, LINC01676, FNIP1, SFXN4, AC022140.1, HGH1, ENSG00000280987, GRB2, DST, CTPS1, MPP1, SPATA20, PHF19, CRYZL1, LINC00933, PRR13, SIPA1, HOXC6, TLCD5, TBC1D23, VSIG10,
SLC25A25, ROCK2, RN7SL757P, NUAK1, LINC02453, ZNF540, RIOK1, VPS50, ATP11C, GLTC1, SALL4, MAPK6, MTCO3P43, PGM2L1, HADHB, MIR591, OSBPL10, RCAN1, MEF2D, FLOT1, DAZAP1, MIR5188, ZBTB8A, MIR3143, DCN,
WASL, MIR610, HDAC9, KNTC1, DHX15, XPO6, WDR89, TGIF1, SPATA1, PIGM, CCDC91, FOLH1, GPBP1L1, LINC01895, ENSG00000245526, ATP9B, TBC1D1, CCDC186, LRRC51, ENSG00000213170, DPY19L2P1, ENSG00000238324, AC108693.2, MYO1E, BX284668.6,
ENSG00000271128, ZNF682, H3C12, SARS2, SHC4, OTUD6B, AL157387.1, LRP1B, GALNT11, PMVK, RNU6-1291P, KLF5, RAD54B, ENSG00000225205, PCDHGC3, LIX1L-AS1, TTC39C, H3-3A, RNA5SP269, CEP120, ENSG00000237074, IGF1R, SKIDA1, TBC1D32, KCTD3,
H3C4, RNF10, CEP76, RN7SL346P, RHOBTB3, HNRNPUL2, CDK5RAP2, AC078850.2, MAP3K8, HMGB2, ITSN1, LINC01703, ENSG00000231655, RBBP5, EIF2AK1, GARRE1, GNG5, TRMO, ENSG00000243766, MAP3K7CL, NUBPL, PPFIA1, GFM2, CCNG2, MAFK,
MTRF1L, ECI1, BTG3P1, EML2, TRA2B, TPRG1, NUP37, LINC02547, IL5RA, KMT5C, MXRA5, RPL26P35, EBLN3P, ENSG00000232465, TLE3, CAPRIN1, AC010834.1, RTF2, ENSG00000242531, ZFAND4, AC013652.2, BRMS1L, ACAP2, LSM5, ENSG00000272865,
SCD, GBX2, ATAD2, ISY1-RAB43, MRPL1, ATP6V1E1, CWF19L1, SPTAN1, C8B, RNU6-213P, MSL3P1, APOO, AL359711.2, ANKRD55-AS1, ADGRB3, DIAPH3-AS1, RPL36AP41, VIM, KLHL4, AC131971.1, LIMA1, INO80B-WBP1, ENSG00000248510, NUMA1, IFRD1,
BUB1B, ENSG00000259301, RNPS1, ENSG00000242814, MRPS31P5, ENSG00000273407, GIT2, MIR4477A, FEZ2, SNORA18, FBXO45, LOC105370777, KRT7-AS, CORO1B, FADS1, ENSG00000281192, ROPN1L, AC090772.2, FRG1CP, ZWILCH, ARRDC4, ENSG00000271177, NFYC, KLHL32, CENPU,
EXOC5, ZNF195, SBF2, ENSG00000213310, H2AC21, CNTRL, NFE2L1-DT, ENSG00000267173, MTRR, SPDL1, RBM39, DARS1, MAN2A1, CSNK1E, LINC02777, NR2F2-AS1, AL354956.1, CACNB3, AC026780.1, SLC6A14, ENSG00000227240, RABGGTB, AC084346.1, LY6G6F, ZNF385B,
AL355472.2, OXSR1, CD47, SKAP2, ENSG00000273217, CHD9, ALOXE3, ZNF839, ZBED3-AS1, FOXL1, PSMC6, TNNI3K, AC103591.3, LOC100131496, TBPL1, MAP2K5, ENSG00000233643, ATRX, ENSG00000279086, EHBP1L1, KIAA0319L, DDX10, ENSG00000267740, FLNB-AS1, DUSP23,
NFX1, MTCO2P34, AC023137.1, AC009127.1, TMEM41A, MIR128-1, EVI5L, CLIP4, SELENOV, RAPGEF6, ZNF780B, SESN1, INO80B, ENSG00000227291, TSNAX-DT, RPLP2, ARHGDIA, LINC00466, ENSG00000274864, ZNF488, PWP1, FAF2, AC012321.1, DAXX, BTG3-AS1,
PGBD1, VMA22, ERMARD, MEP1A, TLK2, MTND1P35, ZNF329, MARCHF4, ORAI3, MPC1, TNRC6B, AJ003147.2, RPS3AP25, WHR1, ENSG00000280438, TRAF3IP2, FBL, SH3BP4, LSM14A, H2AC8, FLJ38576, FRMD4A, MDC1, INAVA, NFATC3,
ENSG00000283408, MAGI1, MIR548AJ1, BMI1, AL353651.2, NT5DC3, CCDC66, TINF2, RN7SL734P, ENSG00000258048, RSRC1, MIR30A, RNU4-86P, ENSG00000218996, EEF1A1P23, ENSG00000223653, IGHV3-30-2, CAP2, CLECL1P, RBL2, AC079305.3, ENSG00000226702, PAFAH1B2, DTNB, PPT2-EGFL8,
RN7SL154P, RNF32-DT, ENSG00000224484, GNA12, DNAJC9-AS1, AP1M1, ENSG00000249996, H3P9, HAVCR2, ARSK, ATF7IP, ENSG00000278877, MBP, ENSG00000231726, PCBP1-AS1, ENSG00000277447, ICE1, ZFP69, HAS2, UBE2Z, EIF3K, AC108673.3, COL4A5, LUC7L2, PEX5L,
LURAP1L-AS1, LINC02739, SLC39A1, PHF3, Y_RNA, TMEM69, RMDN1, SEC31A, EVI5, ARAP2, ENSG00000232594, CDH3-AS1, CTSS, RNU4-72P, ANKRD1, ABCB6, RPN1, MRPS11, OCIAD1, DDX47, ZNF608, PCF11, NRP1, ENSG00000227702, ENSG00000255330,
AHSA2P, BCAP29, FIG4, OLR1, LINC01392, SMG7, ADD3, ATP2C1, TMEM184A, TFB1M, EIF1P5, CCDC39-AS1, AC007786.2, DPF3, AC092807.1, LOC284788, RN7SL509P, AC004063.1, CLUL1, RAB6B, AKAP13, RMI2, LINC02015, CHN1, FABP12P1,
RBMS1, NUP42, CNTD1, CCDC82, LIPM, BBX, ENSG00000273084, DROSHA, NWD1, AIP, CARD10, AC034229.4, ZNF696, GOLM1, MYH9, EIF4H, CLIP1, ETV4, MYOF, WHAMMP4, RNU6-107P, PLEKHA8, STN1, ARHGAP31, ERCC3,
AP001208.1, ADNP, LINC02709, AC010834.3, SNHG29, FIRRM, DCLRE1A, WHRN, CHAF1A, KIAA1217, LRRC34, KMO, LOC100130801, AC006213.2, ZDHHC20, LRRC36, CC2D2B, NUDT4, MIR193B, AOPEP, FYN, SEC14L1, ALDH18A1, ENSG00000224727, TK2,
MSANTD3, WSB2, RPS21P5, ENSG00000213104, PCDHB17P, AC013394.1, SENP6, PFN2, STPG1, AC092675.1, ENSG00000226445, PHIP, ENSG00000230021, CEP295, LINC02593, HDGF, ENSG00000280326, JUP, ZNF148, WASHC5, ENSG00000179038, FAM216A, ENPP1, SAMD4B, CEP112,
FCSK, RCOR1, COL24A1, HSPA6, LINC00261, AGBL4-AS1, MIR3921, TACR2, MIR1302-3, TRIM54, SYNPO, CASD1, LOC124904769, PIGO, AC025465.3, LINC02028, TALDO1, RAB3GAP2, USP10, ANKRD46, CLASP2, SYNE2, ENSG00000213014, AL031666.3, AC009065.7,
ENSG00000235386, VPS13B, ENSG00000248461, ENSG00000269038, OGFRL1, MOSPD1, SFPQ, EYS, AQR, RNU6-1263P, SLC25A14, TMEM41B, ALG13, MIR7-3, MTERF2, PCNX4, STIM1, KAT14, NFE2L3, ENSG00000267191, GDAP2, RNU6-969P, SOD2, AL138831.2, RNU4ATAC16P,
NDUFS4, CYP2G1P, MED7, ENSG00000224505, IL2, CYTIP, HOXA6, OAS3, RNU6-982P, ENSG00000199815, ENSG00000277670, TMPO, SET, AGO1, CSTF3, SNAPC5, AFAP1, KMT2B, SYT11, GABBR2, MORC2, DPH6-DT, RNU6-177P, AC011500.3, MIR4708,
BCAT1, MTCO2P3, ZMAT2, DNAH12, ZCCHC7, POM121, SNX1, LENG8-AS1, UACA, WDR74, MIR6854, TIAM2, ENSG00000279531, PHF8, TTC9C, MYH15, NOL7, SNX10, CLEC12A, CEP290, OARD1, ARMCX5, ZNF784, DRC3, CD84,
ENSG00000279853, RNF133, IGFBP3, MRAS, BMS1P4-AGAP5, NAIF1, ENSG00000261635, SLTM, MIR5582, RASA2, HOXA-AS3, PIDD1, MIR1224, CYP27C1, SLC45A1, EFHD1, HRAS, ENSG00000235669, SNORA15, FLVCR1, SEPTIN9, RPS24P6, TASOR, LINC02632, TFAP2A,
TIMP1, RNU6-308P, UBA5, SMAD7, SPATS2L, ZNF518A, RNU5E-4P, ENSG00000258539, CEP131, LOC124900306, PDP1, PSMC4, ENSG00000267375, TCERG1, DMAC2L, SRP68, ENSG00000228548, LENG8, TMEM126A, B3GNT5, HOXB-AS3, AC005920.4, LY6G6D, ENSG00000237054, EFHC1,
NUDT5, AP003117.1, CCDC192, NR5A2, MPPE1, CCDC149, RBM27, RNU6-1254P, LOC124900432, PMS1, KLHL41, RNVU1-21, DNA2, KDM6A, Z98752.4, ZNF561, ENSG00000244167, LRRD1, ERAP1, ENSG00000233806, LCP1, AP000808.1, CDK19, ENSG00000235848, CRPPA,
RUSF1, CANX, ENSG00000225173, GLS2, TIA1, AKAP1, FBXO9, CAND1, RUFY3, AC073133.1, AL137003.2, TBCCD1, LINC00477, TMEM135, CRABP2, KDM4D, PDK1, LTBP4, EMSY, ADGRF1, NBPF1, AC093277.1, SNORD70B, DCAF8-DT, CCND3P2,
VPS16, XPO1, TFDP2, DIAPH1-AS1, HOMER2, ENSG00000281608, UBAP2, LGALS8, LINC02527, IFT52, MMS22L, PITX3, Metazoa_SRP, ENSG00000235015, DNAI4, PLA2G4E-AS1, LOC105369167, THAP9-AS1, PRKCE, PWWP2A, AK9, YBX3, ENSG00000279502, YAP1, ENSG00000253320,
SRPK2, TRIM41, NAP1L4, PABPC1, MEIS2, GSDMC, VIRMA, ATP13A4, ENSG00000279631, USP31, PIAS3, AC008056.1, RNY4P6, FUBP1, CASP6, ASCC1, REXO5, AP003064.2, VAPB, ZZEF1, TNRC18, VWA3A, ZRANB3, PBLD, TAF5,
RSL1D1, LOC100286962, CYP2R1, ZNF555, SOX6, ERCC5, SNX14, NCOA4, VWA5B2, ENSG00000205625, MGAT5B, TSHZ1, LMO1, IRS1, AC015923.1, AKAP8L, FNDC3B, VAPA, GFI1B, WDR24, ENTREP2, ZKSCAN4, SPATA17, PTPRG-AS1, CALM2,
ENSG00000241418, COX20, PPP6R1, CPSF2, S100A10, EMC9, LY6G6F-LY6G6D, BCL2L13, SELL, RN7SKP276, SLC48A1, MIR1273C, GPATCH11, GRAMD1C, AGPS, POLE2, GPATCH2, ARRB2, ENSG00000237234, KIF25, ENSG00000224063, STOML2, NAP1L1, MTCL3, LOC105374235,
HOATZ, NBN, ENSG00000225475, SPIN1, PSMD7, XPA, RAPGEF3, TBC1D10B, LOC105372747, ENSG00000254286, CCDC112, PRDM1, AC145207.6, CDK5RAP1, SMYD3, LRRK1, ENSG00000237352, ENSG00000269921, SMPD4, MICU2, RPS6P17, ZNF585A, CDCA7L, USP3, EDRF1-DT,
ENSG00000229539, COPS4, RNU7-11P, LAMTOR2, JPT2, CCDC159, ARHGAP12, IFI27L1, KRT12, XRCC2, LOC105375148, PTGER4, AC013472.2, FAM228B, KDM7A, NDUFB3, AC084211.1, LMLN, SNORD5, ENSG00000256825, N4BP2L2, ARID5B, MMP26, RGL1, ENSG00000218347,
PPT2, LOC124900422, AFTPH, PSMD1, ENSG00000255486, GET1, VARS1, CORO6, LOC124904154, KRTAP2-5P, MED17, UBQLN4, RBBP8, ENSG00000279045, SMCO1, TMEM67, PIP4K2B, OR4G3P, ZNF718, TBP, ZFAND2A, CLCN4, AC011731.1, SORBS2, GLUD1P2,
MTCO3P8, MTSS1, RUFY2, R3HDM1, LOC101927018, ENSG00000177337, ZNF385D, FGF14, LINC02610, ZNF235, FOXP4, PRC1, EVPL, ZC3H6, CHD2, ENSG00000258901, MEIS1, LINC01972, ENSG00000242154, OGT, AL390728.5, NAV3, HYCC2, VAMP4, ZNF236,
C11orf24, MGA, LINC00382, DXO, OLMALINC, UNK, NME5, SLC35F5, POLR1B, TMEM62, RFTN1, NPLOC4, MIR4645, SEMA4B, SAMD8, SCN2A, LOC124900275, CSTF2T, ZNF669, CHKA, LINC02230, STAT3, AC083801.2, OSBP, ENSG00000237980,
HAPLN1, HTR1D, RRN3P3, AC103808.6, ENSG00000237704, ZNF527, LONP2, WDR43, EIF3J, PRRC1, TRAV13-2, CSPP1, EML1, KCTD5, CCN5, EID3, MIER1, BAZ2B, GHET1, PLEKHA7, MIR378A, CREB3L1, SLC41A2, CEP126, PGBD5,
TUT4, SF3B5, PMEL, BTG3, EGFR, OR6C4, STT3A, MIR7-3HG, NEURL2, AC073283.2, ITGAV, PDCD2L, TBK1, H3C11, SIX4, AL442071.1, ALG11, MIR615, LYPLA2, ENSG00000272195, UIMC1, SLC35F2, LGALS4, SERP1, RAET1G,
RPL10AP6, ACAT1, RNF115, ENSG00000254275, RSRC2, PANK2, ODF2L, CYREN, DNAH5, PIERCE2, AC106037.3, ERBIN, ENSG00000182621, ARHGAP32, KHDRBS3, GALK2, TGS1, AL158211.1, RERE, PRKACB, SNORD14C, SLC39A8, ADHFE1, ENSG00000227038, PSMB1,
FOXRED1, ENSG00000228737, SMG8, SRPRA, SH2D6, ARRDC3, EXOC4, MIR450B, FASTKD1, GBE1, ENSG00000276771, ZNF765, PARVB, PCBD1, PEX13, INPPL1, PRXL2A, ENSG00000251802, RPL4, ENSG00000236352, ENSG00000218890, ENSG00000234925, NDUFV2, ZSCAN26, SRBD1,
TGFB2, ENSG00000215154, EIF4A1P6, AC051619.8, ENSG00000273046, CSTF3-DT, SLC4A1AP, MIR548O2, ACCS, MIDEAS-AS1, HBP1, ENSG00000270499, SPRED2, CHP1, EPS15, FCHSD2, ENSG00000278050, ZNF407, VPS72, CFLAR, ENSG00000230682, AP002433.1, HNRNPUL2-BSCL2, ENSG00000248222, ERBB4,
EVI2B, FH, ENSG00000268266, G2E3, CGGBP1, MACROD2, AIRIM, ENSG00000259734, KRT15, SERBP1, PAXIP1, NACA, MRPS18C, RAMAC, ID2-AS1, RAI14, THUMPD2, GTF2I, SEC63, SSR1, TM9SF4, PPA1, ZFAND6, SVOP, TRIP4,
AL138820.1, FAM219B, RPS5, CPEB2, CT62, KPNA1, MRPL34, AL627171.1, KRT18P20, ENSG00000176222, URI1, KRT84, RAB31, BOLA1, AC012501.2, DENND5A, HOXC4, ALDH1A3-AS1, LINC01821, LOC124904546, CD320, ZNF544, COMMD1, ZNF143, CYTH1,
SENP1, RAD51B, CLTA, TRAF7, NAV2, ENSG00000214265, DIAPH1, WDR26, LRRC63, SLC51A, ENSG00000278863, LOC100420801, PPIP5K2, NAALADL2, VXN, KAT5, NEK7, RN7SL735P, ENSG00000244573, ENSG00000262001, ENSG00000269588, ARL4A, TTL, PHF24, DNASE2B,
PPWD1, FBXO38, LGR4, CEP170, STEAP2-AS1, ENSG00000279474, LGI1, LINC01003, DEPP1, TGFBI, RPS15AP7, AC027804.1, LRRC37A7P, ENSG00000281010, RNF185, ENSG00000239280, MRPL46, RPSAP52, HECTD4, CXCL8, ENSG00000264538, RYR3, AL451085.1, MT-ND1, RPS6KC1,
CPT1A, ARID1B, ENSG00000272508, HNRNPH1, OR8G2P, ENSG00000225039, ARHGEF3, ENSG00000233885, MIR187, MFF, INTS13, IMP4, RIF1, HMGCR, ENSG00000259109, DLGAP1, AFDN, MAP4K1, COG5, MCTP1, TWF1, COX11, KIF18A, ENSG00000283010, ZSCAN31,
NGLY1, ZIC4, CRACDL, ENSG00000268991, TMEM44, AP000350.7, ENSG00000279583, TEX9, PLS1, USP13, YPEL5P4, EHF, RFK, HIST1H3B, ENSG00000276528, HMGA2, SNURF, ENSG00000225422, MIR548X, MBNL2, FADS2, ZNF165, MCTS1, CBX5, RPRD2,
PGAP3, SVIL, FGF1, HOXA1, CTSH, SAMD13, TSPAN13, AGBL5, DOK1, SNHG1, SLC39A11, RTN4, TMTC2, KRT13, ZNF461, ANKRD40, LAPTM4A, RNU6-912P, PITX1, RGS22, ENSG00000276302, CPM, RAD21, RYR1, ENSG00000261348,
ATF7IP2, PARG, RNA5SP66, RAB3C, ENSG00000254119, TMEM225B, PEX7, ENTPD1, CD24, ANKRD54, CLDND1, NUDC, DNM1L, LINC02971, SLC8A1, ENSG00000250629, SPAG1, ENSG00000266373, TIGD3, ENSG00000238151, HOXA3, SKIL, AADACP1, GTF2IP15, ADAM17,
TADA1, RPL23AP11, ENSG00000283101, OXLD1, PTCH1, AL121944.1, CD46, SLC25A18, TFPI, MLST8, SLC33A1, TRAF3IP2-AS1, HDAC8, TESK2, ENSG00000169084, SEC61G, SGTA, RNU6-574P, NEK3, C3orf38, MIR3672, LOC101927269, GPRC5D-AS1, CLCF1, DNAJC13,
RPS17P1, CTSA, ENSG00000250519, NR0B2, REPIN1, ACOT8, LOC124900407, KRTAP5-14P, NBAS, NSMCE2, PACS1, SLC46A1, THAP9, OSBPL9, GLRX3, SCUBE2, H1-5, PAFAH1B2P2, TMPRSS11BNL, AC243773.2, SCAND3, STIL, RN7SKP92, CAPN10, LPAR6,
SCAPER, PLD1, ANAPC5, SBNO1, ENSG00000230832, SPIRE1, AP003419.3, MIR4494, CEP350, UBR5, BCAR3, GSAP, RHOH, RRP12, RSBN1, ENSG00000214546, ENSG00000183674, ZNF335, RNVU1-3, TIAL1, MVB12B, ATM, REV3L, ENSG00000277967, CSGALNACT1,
TBXAS1, MCM7, RFESD, SLC25A12, AP000944.1, SPANXN3, MCU, VCL, BLM, SCG5, GLIPR1L2, ARHGAP19, IL12A, SHTN1, DEPDC1, SOX9-AS1, FOXD1, H4C3, ENSG00000256128, AL732292.2, AL139407.1, SUPT20H, ENSG00000196295, HOTAIRM1, ENSG00000229497,
SEH1L, AC022509.4, SPTBN1, CAPN2, C5, NF1P6, FAM177B, ENSG00000277108, PCYT1A, MYC, CFDP1, ENSG00000239523, SWAP70, SNRPN, PTENP1, MAP3K13, TEAD1, KBTBD2, TTC36, ZNF598, ISLR2, C2CD2, KPNA7, SGMS2, EEF1AKMT2,
DNAJB4, TOMM70, ZNF767P, GOLGA4-AS1, MSANTD2, AC008115.2, CDC6, DPM1, POLR1HASP, LINC00254, PRMT6, MAL2, NAA38, RANBP3L, CENPK, LBR, LMNB1-DT, SIPA1L1, RNU6-1, CNOT10, ENSG00000257897, LINC00941, ZNF276-AS1, MSH5-SAPCD1, RPL9P12,
RAB1A, ZNF252P-AS1, ENSG00000253217, THAP2, FCHO2, MRPS12, C17orf67, MIR548Z, ENSG00000228055, NF1, TOLLIP, ENSG00000227986, MXRA7, CCNC, THADA, AC104984.3, ENSG00000227036, VTRNA1-1, GLRX5, SEPTIN7, SHQ1, NGRN, ST3GAL6, LRP6, ENSG00000255207,
FANCI, TXK, AL357033.3, NFATC2IP-AS1, SDHAP3, SLC25A28, CFAP36, PPRC1, ENSG00000249744, TMEM106A, ENSG00000258290, MIR4754, HNRNPUL1, MRLN, LINC02243, SPECC1, CAPZA2, STARD3NL, ZEB2, AL513211.1, SCAT8, AL139099.1, RAPGEF4, CRYGS, AC016252.1,
LARP4, AQP4-AS1, AP000688.3, NUP153, ENSG00000233396, UBQLN2, SLC25A22, ZNF667, ITGB1, BTAF1, ARMC8, ENSG00000251526, ENSG00000259953, MEF2C, RNU6-784P, CEP97, GDE1, LOXHD1, LOC112267969, HSPA1B, GMNC, SVIL-AS1, CIAO2A, KANSL3, ENSG00000259349,
CNIH3, CDH12, BCL9L, ENSG00000233583, PAM, ZNF302, ZNF775, ENSG00000223799, RAB5B, AL137856.1, ENSG00000105793, PRKAR1A, ENSG00000232546, BMS1P4, ID2, RNU6-8, ABCC1, AP001178.3, ENSG00000215492, ENSG00000253552, ASPM, RNU6-800P, AL353708.1, LOC100288637, ST6GALNAC4,
RPL21P102, UBE2G1, DAP-DT, RPL17P23, MT-TF, C3orf62, GOLPH3, TM2D1, DPP8, CKLF, ODAD2, NPIPB8, HOXB3, GABRR3, YJU2B, ENSG00000281527, PRRT1, RNU7-195P, ENSG00000251301, PDHX, ZMIZ2, ZNF37A, FAT3, MTCYBP3, HSPA8,
ENSG00000235859, LRRC1, AL138999.1, KIF20B, HOXB6, GRTP1, ENSG00000204422, ENSG00000265743, MCCC2, MDM4, TASP1, IFIT3, ERBB3, UBE2Q2P1, ZNF790, ENSG00000176124, ENSG00000231441, AKAP7, NEXN-AS1, BMF, CBX7, SAMD3, ZNF217, ENSG00000260624, SNAP25-AS1,
TIPARP, BACH2, AC092807.3, H1-2, AC117386.2, NCALD, GCC2, HAUS2, PARN, ANKRD28, EML6, IGHV3-62, AC090457.1, KDM4B, RBM33, ENTPD1-AS1, PSMC2, ZNF705A, CUX1, PLAC8, AC016257.1, LINC01585, GEMIN2, LPGAT1, TMEM185A,
ENSG00000186854, ACIN1, SNORA49, RPL7P30, COL12A1, AC009486.1, NUDT3, JHY, SYTL2, YTHDF2, RRM1, AC104574.2, PLEKHA6, ZNF510, RNA5SP44, CDK4, ENSG00000225675, AKIRIN1, ITGB5, ZNF692, RPL6, TPM1, NUP35, H2BC12, AURKB,
PPIA, DHDDS, NIPSNAP3A, CWC15, TMEM52, ATP7B, DEDD, ZNF606, DNAJB12, ZFAND3, SUPV3L1, MEIOB, CCND1, HOXC9, AC073288.2, ENSG00000126861, AC005921.2, AFF1, TMA7, FBXL17, TIMM23B, NAV2-AS3, LIMS1-AS1, ZNF48, FOXA1,
ASNS, MON2, DYNC1I2, ZNF107, ZSCAN25, ENSG00000232912, BUB1, RNU6-1144P, HACD1, COPS2, TLN2, LRATD2, STRIP1, TBCD, HECTD2, CNOT1, VN2R10P, IFT38, ZCCHC2, AC024084.1, TSC22D1, NT5C3A, DRC9, AGBL5-AS1, LINC02098,
RPS15P2, AC092296.4, RNU6-246P, ENSG00000270611, ENSG00000257839, SLFN11, SAR1B, ENSG00000235316, ENSG00000279925, LOC100421622, SLC18B1, RBM27-POU4F3, HEXIM2, LINC00578, MIR548AE2, LOC101927143, RNU6-316P, HECW1, AL136309.4, SMARCA1, RPL41, TRIM59, SLC26A5, LMNB1, TCF7L2,
RFX6, RN7SKP192, KRT39, UBE2C, CD44, AC004918.1, LRIG2, MCM3, TGIF2, GTF3C6, TYSND1, ARID1A, EID2, PIGV, ZNF362, NELL2, LINC03050, HEXIM1, OIP5, SSX2IP, MORC3, AC012409.4, ENSG00000278999, ENSG00000257155, NDUFV3,
ILF2, SEMA3C, RMND5B, ENSG00000272888, SLC25A53, ALDH3A2, R3HDM2, VEGFA, RNU6-669P, PRMT5, ENSG00000256514, WEE1, ENSG00000245694, HM13, ENSG00000271612, GCNT2, TRAPPC8, CP, VPS52, LRP8, MRPS10, ENSG00000223734, RABGEF1P2, ATG14, ENSG00000279901,
GPNMB, DNAJC9, UBE2O, HNRNPH3, CWF19L2, KCTD15, RBM28, LRRTM3, MIR548AL, AC239868.3, PAX2, ZNF285, ENSG00000235354, UBE2D4, PAK4, AC008735.1, MUC6, KCTD1, MIS18BP1, ENSG00000225746, CACUL1, ENSG00000259467, AC026320.1, ENSG00000238225, HLTF,
ENSG00000276058, CPLX2, TDRD3, NFIA, AC114316.1, COPS7A, PFKM, DAPP1, METTL23, EIF1P4, ENSG00000277694, CTDSPL2, AC010387.1, MZT2B, MIR4740, MIR5696, FAM53B, MT-RNR1, AL137784.2, PDCD6IPP1, PET117, OR52N4, BPNT1, DENR, ENSG00000257379,
AC010406.1, EHHADH, SNORD30, ENSG00000255139, ZNF140, MIR5087, DHRS9, GON4L, TXNRD2, HMMR, GNS, MIR3144, BOK, VMAC, THRSP, IPO11, ARAF, AC009403.2, MITF, NDUFS8, ENPP3, YIPF4, SOS1, IQGAP1, SNORD60,
MYEOV, HLTF-AS1, ATF6, RUNX1T1, ERLIN1, KLHDC3, RNU6-530P, NFATC1, HOXB8, ENSG00000267314, JMJD1C, SEMA6B, GNB2, CCSER2, FRAT1, SH3GLB1, ENSG00000256083, GOLIM4, CAP1P2, HNRNPLL, ZNF736, REV1, TOP6BL, SKIC3, TRBV23OR9-2,
PRCC, TLN1, POLR3C, CAPN7, SF1, EPHA7, PNRC2, AC060766.4, ENSG00000272931, ENSG00000283485, CDC40, ENSG00000279584, CKLF-CMTM1, MRPL3, RNF19A, ACYP2, STK26, ARL14EP, HHEX, SKA3, MIR548AW, CCDC137, USP47, GDPD1, TAF1D,
ENSG00000275674, ENSG00000254762, ENSG00000258026, TMCO2, POP4, WDR19, AC007179.1, ENSG00000240875, LNCATV, SEC24D, ARSB, TATDN3, HMX3, ANAPC4, FKBP14, B3GALNT2, AC007250.1, WWTR1, AL669970.1, SUPT7L, ADAMTS7P4, AC130650.2, FLNB, FBXL2, PRDM13,
HOXB9, CD164, KTN1, MADD, MTHFD1L, PIH1D1, UBE2E1, RNA5SP116, PLXNA4, RABEP2, TMBIM4, HOXA5, DEPDC1-AS2, MRPL48, TBC1D2, PRO1804, HOXC-AS1, LINC00682, ENSG00000250910, SNORD12, COL11A1, ZNF692-DT, CCDC74A, ARMCX5-GPRASP2, LMNTD2,
OSBPL8, C1orf74, LRRC8D, RNU6-711P, TOM1L2, NCOA7, HDX, MIR155HG, HIVEP3, LAMB1, SGK3, ZNF485, PLS3, GINM1, AC106028.5, KATNAL1, SGK1, TSC1, DIXDC1, ZNF7, CHRDL2, RAB1B, AC008406.3, ENSG00000159216, TGILR,
LENG9, ENSG00000248092, EHD4, MSH5, SERPINI2, ANKRD13D, MTCO3P12, RNU6-1059P, TOX2, FOXC2, CD244, METTL18, RNY1, FAM168A, AC113331.1, ZNF799, PPP2R5C, SNORD45C, LNPEP, CCDC6, AC012485.1, ENSG00000139323, CLHC1, AP3S2, NUS1,
ARIH2, UBC, GALNT7, AC090206.1, DISC1, PDSS2, ENSG00000218512, SLC11A2, ATP8B2, SLX4IP, PLEC, RASSF8-AS1, GLRA1, CCDC14, NOD1, ENSG00000280187, NFIA-AS1, MT-TL1, PNP, ENSG00000274775, OXR1, ADGRF4, KCNRG, KRT7, AF274854.1,
MSANTD2-AS1, MOB1A, ENSG00000278215, NDUFA11, EDNRA, MIB1, LOC105370941, SMAGP, DOT1L, DENND2B, ZNF252P, MAP3K2, SNHG5, LPIN2, ENSG00000239552, SIRT4, RIC3, KCNMB3, DENND10, CLDN7, ZNF606-AS1, ENSG00000254099, HEATR5A-DT, WASF1, HOXA2,
ENSG00000240216, NHLRC2, MIR521-1, ENSG00000255059, RPS24, ENSG00000243024, NFE2L1, CCT5, TSHZ2, DZANK1, AC115619.1, LRRC4C, SMAD1, SPG11, NXT1, HP1BP3, MTND5P11, DDX24, POLR3A, SON, ANKDD1A, ENSG00000237194, AC036101.1, ASPH, ENSG00000249307,
EFTUD2, COX7A2, ERGIC2, SOCS2-AS1, AC092265.1, AMZ1, RNU6-634P, HADHA, DLGAP4-AS1, NPAT, SDCCAG8, CLDN14-AS1, STK10, JRKL, KDM3A, MYPN, STX2, SMIM13, EIPR1, MED20, H3-3B, MEA1, ANLN, RNA5SP189, SUGCT-AS1,
HNRNPL, SNORD12B, UROD, SLC16A7, BCL10, OXCT1, WASHC4, ECH1, SERAC1, TRIM9, TMEM258, FBXO27, ENAH, PHYHIPL, RAB2A, AC008277.1, ELP3, RNU6-621P, POLD4, MIR4506, SMC4, EIF4G3, ENSG00000270591, DLAT, MDM2,
EEFSEC, ZBED3, SREBF1, ENSG00000166272, RESF1, ETV1, GATAD2A, RAE1, LOC101928008, OR4G6P, MYD88, NRDC, RNU6-1016P, DDX3X, AC064801.1, MTMR4, ENSG00000116957, U2SURP, NRIP3-DT, ENSG00000242337, PEAK1, LTBP1, BAHCC1, AL139286.2, WDR62,
ENSG00000246250, ANKRD36, PACRG-AS1, SLC25A37, NEAT1, ENSG00000279416, METTL8, ZNF680, PHF12, RNA5SP345, BRICD5, EIF4A2, ENSG00000280046, PANO1, U2SURP-AS1, ZSWIM6, PKM, SNX31, NEXN, ENSG00000231188, CNOT6, FHAD1, DYNLT3, ANKUB1, IQCH-AS1,
GPX3, METTL3, SMAD3, ENSG00000260156, RN7SL774P, RNA5SP213, ADAMTS6, SCLY, RNF220, PITX1-AS1, CCT6A, ENSG00000259241, IFIT1, TIMM50, MAPRE2, E2F6, MYO10, ENSG00000259288, BNC2, VMP1, SOCS2, CEP135, CTNND1, ENSG00000241305, LOC100294713,
AC074099.1, LINC00856, MTND6P13, ENSG00000183688, PCGEM1, ENSG00000233557, RPS27A, THSD7A, LINC02454, ENSG00000257896, RNU6-497P, DDI2, IGHV3-33, KRTAP2-3, OR1L8, ENSG00000245750, HACD2, FAM220A, ISY1, PBX3, LOC105371083, MTFR1, BHLHE41, ZIM2-AS1, MLEC,
BASP1, AC022196.1, RN7SKP202, NEMF, RNU6-628P, NXN, ENSG00000255552, PCDHB9, HECTD3, C12orf56, NEDD4, PRKAB1, MACF1, MIR4638, ENC1, FLVCR1-DT, PSME4, SLC9A6, NOP58, WDR53, LIN28B, ZSCAN12, ENSG00000262879, FUNDC2, CAPN12,
PIK3R1, DCAF12, ALG9, HNRNPU, RNA5SP330, RTP4, NFATC2, ENSG00000278144, NQO1-AS1, PTPRC, LIFR, MTERF4, CHPT1, MATN2, ANXA4, ECD, AC091820.2, AC128707.1, ZNF30, ENSG00000229921, NFIB, AKAP17A, DUSP11, EEPD1, ENSG00000283515,
AMN1, GCHFR, H2AC12, RNH1, KCNB1, PPP2R2D, ENSG00000254678, MRTFA, PHLDA1, AC010424.3, PSMD13, SSH2, RNF149, AC023510.2, RNU6-647P, RIMOC1, B4GALT4, PHACTR2, AC073071.1, ECI2-DT, ENSG00000267475, FA2H, RPS18, CREB3L4, EIF3L,
BNIP2, ERBB2, RASSF7, GREB1, AAR2, PIWIL2, ITGA3, OR9G3P, RIC8B, CYB5D1, HERC4, IFITM3, CDH17, COL4A6, EIF3F, ZNF891, APLP2, AGO3, ENSG00000254892, CORO1C, GTF2F2, ENSG00000239392, SLC25A40, LYPD6B, RPL17P12,
RBM8A, ENSG00000259641, LOC101927896, ENSG00000258711, SLC25A38, ENSG00000283451, MB21D2, P4HA2, ENSG00000279692, RHPN2, FAABTP, RN7SKP1, CADM1, CNKSR3, LOC646012, LINC03095, GATAD2B, ENSG00000213060, PABIR2, OPA1, IGF2BP2, LRRC56, DPP10

Factor: GCM2 (GCM transcription factor 2)
